Drug-Related Side Effects and Adverse Reactions
Homo sapiens, Rat Genome Database disease ontology annotations

Disorders that result from the intended use of PHARMACEUTICAL PREPARATIONS. Included in this heading are a broad variety of chemically-induced adverse conditions due to toxicity, DRUG INTERACTIONS, and metabolic effects of pharmaceuticals.

Identifier: DOID:9006810
Synonyms: adverse drug event; adverse drug events; Adverse Drug Reaction; adverse drug reactions; Drug Side Effect; drug side effects
Parent terms: is a Chemically-Induced Disorders
Child terms with annotated genes: drug allergy (131); Efavirenz central nervous system toxicity (1); Chemotherapy-Related Cognitive Impairment (4); Cardiotoxicity (37); Serotonin Syndrome (1); Chloramphenicol Toxicity (1); nephrotoxicity (22); Chemical and Drug Induced Liver Injury (507); neurotoxicity (4); Metabolic Side Effects of Drugs and Substances (6); Drug-Induced Dyskinesia (33); gastrointestinal toxicity (2); Drug-Induced Enteropathy (4)
Further genes annotated only to more specific terms: 620
Evidence codes: EXP inferred from experiment; IAGP association of genotype and phenotype; ISO sequence orthology

Genes annotated directly (117):
- ABCB1 (ATP binding cassette subfamily B member 1): EXP from CTD PMID:18381794; ISO from CTD PMID:24502637
- ABCC1 (ATP binding cassette subfamily C member 1 (ABCC1 blood group)): EXP from CTD PMID:18256692
- ABCC12 (ATP binding cassette subfamily C member 12): EXP from CTD PMID:18466103
- ABCC2 (ATP binding cassette subfamily C member 2): EXP from CTD PMID:20216337
- ABCC4 (ATP binding cassette subfamily C member 4 (PEL blood group)): EXP from CTD PMID:23222202
- ABCG2 (ATP binding cassette subfamily G member 2 (JR blood group)): EXP from CTD PMID:21064136
- ACHE (acetylcholinesterase (Yt blood group)): EXP from CTD PMID:27083141
- ADORA1 (adenosine A1 receptor): EXP from CTD PMID:15641640
- ADORA2A (adenosine A2a receptor): EXP from CTD PMID:15641640
- AFM (afamin): EXP from CTD PMID:28885000
- AHSG (alpha 2-HS glycoprotein): EXP from CTD PMID:28885000
- ALB (albumin): EXP from CTD PMID:24361871
- AMBP (alpha-1-microglobulin/bikunin precursor): EXP from CTD PMID:28885000
- APOB (apolipoprotein B): EXP from CTD PMID:31186542
- ARID5B (AT-rich interaction domain 5B): EXP from CTD PMID:24712521
- ASS1 (argininosuccinate synthase 1): ISO PMID:20544730
- ATIC (5-aminoimidazole-4-carboxamide ribonucleotide formyltransferase/IMP cyclohydrolase): EXP from CTD PMID:16947783
- B2M (beta-2-microglobulin): EXP from CTD PMID:28885000
- BCHE (butyrylcholinesterase): EXP from CTD PMID:3111302
- C3 (complement C3): EXP from CTD PMID:28885000
- CACNA1H (calcium voltage-gated channel subunit alpha1 H): EXP from CTD PMID:30552955
- CAMK2N1 (calcium/calmodulin dependent protein kinase II inhibitor 1): IAGP PMID:22020760
- CCL2 (C-C motif chemokine ligand 2): EXP from CTD PMID:31557154
- CCL4 (C-C motif chemokine ligand 4): EXP from CTD PMID:31557154
- CDA (cytidine deaminase): IAGP PMID:28347776
- CES2 (carboxylesterase 2): EXP from CTD PMID:19931604
- CLU (clusterin): EXP from CTD PMID:24361871
- COMMD1 (copper metabolism domain containing 1): EXP from CTD PMID:23583003
- CP (ceruloplasmin): EXP from CTD PMID:28885000
- CSF2 (colony stimulating factor 2): EXP from CTD PMID:7960606
- CSF3 (colony stimulating factor 3): EXP from CTD PMID:27737899
- CST3 (cystatin C): EXP from CTD PMID:28885000
- CXCL8 (C-X-C motif chemokine ligand 8): EXP from CTD PMID:31557154
- CYP1A2 (cytochrome P450 family 1 subfamily A member 2): EXP from CTD PMID:10445756
- CYP2C8 (cytochrome P450 family 2 subfamily C member 8): EXP from CTD PMID:27736846
- CYP2C9 (cytochrome P450 family 2 subfamily C member 9): EXP from CTD PMID:11740344
- CYP2D6 (cytochrome P450 family 2 subfamily D member 6 (gene/pseudogene)): EXP from CTD PMID:23609392
- CYP2E1 (cytochrome P450 family 2 subfamily E member 1): EXP from CTD PMID:18990727
- DHFR (dihydrofolate reductase): EXP from CTD PMID:21064136
- DIP2B (DIP2 acetate--CoA ligase B (putative)): EXP from CTD PMID:31557154
- DPYD (dihydropyrimidine dehydrogenase): IAGP PMID:28347776
- ENOSF1 (enolase superfamily member 1): IAGP PMID:28347776
- EPHA7 (EPH receptor A7): EXP from CTD PMID:30357299
- EPHX2 (epoxide hydrolase 2): EXP from CTD PMID:26165641
- ERCC1 (ERCC excision repair 1, endonuclease non-catalytic subunit): treatment, IAGP PMID:17197435; IAGP PMID:25495407
- ERCC2 (ERCC excision repair 2, TFIIH core complex helicase subunit): treatment, IAGP PMID:15339847; IAGP PMID:17197435
- FGA (fibrinogen alpha chain): EXP from CTD PMID:15805072
- FNDC3B (fibronectin type III domain containing 3B): EXP from CTD PMID:31557154
- GATA4 (GATA binding protein 4): EXP from CTD PMID:31190750
- GATA6 (GATA binding protein 6): EXP from CTD PMID:31190750
- GC (GC vitamin D binding protein): EXP from CTD PMID:28885000
- GSTA1 (glutathione S-transferase alpha 1): EXP from CTD PMID:28885000
- HAVCR1 (hepatitis A virus cellular receptor 1): EXP from CTD PMID:15805072
- HLA-B (major histocompatibility complex, class I, B): EXP from CTD PMID:29370880
- HLA-C (major histocompatibility complex, class I, C): EXP from CTD PMID:19629158
- HMGB1 (high mobility group box 1): EXP from CTD PMID:27474498
- HMOX1 (heme oxygenase 1): EXP from CTD PMID:18227147
- HOMER1 (homer scaffold protein 1): EXP from CTD PMID:24126708
- HP (haptoglobin): EXP from CTD PMID:28885000
- HPX (hemopexin): EXP from CTD PMID:28885000
- HSPB6 (heat shock protein family B (small) member 6): EXP from CTD PMID:18948619
- HTR2B (5-hydroxytryptamine receptor 2B): EXP from CTD PMID:16863450
- IFNG (interferon gamma): EXP from CTD PMID:31557154
- IGF1 (insulin like growth factor 1): EXP from CTD PMID:20064577
- IGFBP1 (insulin like growth factor binding protein 1): EXP from CTD PMID:15805072
- IGHG4 (immunoglobulin heavy constant gamma 4 (G4m marker)): ISO from CTD PMID:28885000
- IL10 (interleukin 10): EXP from CTD PMID:31557154
- IL1RN (interleukin 1 receptor antagonist): EXP from CTD PMID:31557154
- IL3 (interleukin 3): EXP from CTD PMID:8202718
- IL6 (interleukin 6): EXP from CTD PMID:31557154
- KCNMB2 (potassium calcium-activated channel subfamily M regulatory beta subunit 2): treatment, IAGP PMID:32371615
- KITLG (KIT ligand): EXP from CTD PMID:1720698
- LCN2 (lipocalin 2): EXP from CTD PMID:28885000
- LTBR (lymphotoxin beta receptor): EXP from CTD PMID:31557154
- MAPK14 (mitogen-activated protein kinase 14): susceptibility, IAGP PMID:26993769
- MOCOS (molybdenum cofactor sulfurase): EXP from CTD PMID:29935280
- MT-ATP8 (mitochondrially encoded ATP synthase 8): IAGP from ClinVar PMID:17101920
- MTHFR (methylenetetrahydrofolate reductase): EXP from CTD PMID:15753437
- MTR (5-methyltetrahydrofolate-homocysteine methyltransferase): EXP from CTD PMID:15753437
- MTRR (5-methyltetrahydrofolate-homocysteine methyltransferase reductase): EXP from CTD PMID:21064136
- NAT1 (N-acetyltransferase 1): EXP from CTD PMID:11505221
- NAT2 (N-acetyltransferase 2): EXP from CTD PMID:17377643 | susceptibility, IAGP PMID:12786839
- NFE2L2 (NFE2 like bZIP transcription factor 2): EXP from CTD PMID:20605904
- NR3C1 (nuclear receptor subfamily 3 group C member 1): EXP from CTD PMID:29802709
- NT5C2 (5'-nucleotidase, cytosolic II): EXP from CTD PMID:31557154
- NTM (neurotrimin): susceptibility, IAGP PMID:34231218
- ORM1 (orosomucoid 1): EXP from CTD PMID:28885000
- PELI1 (pellino E3 ubiquitin protein ligase 1): EXP from CTD PMID:31557154
- PLG (plasminogen): EXP from CTD PMID:28885000
- PLK2 (polo like kinase 2): EXP from CTD PMID:12897130
- PPARA (peroxisome proliferator activated receptor alpha): EXP from CTD PMID:19683050
- PTGS2 (prostaglandin-endoperoxide synthase 2): EXP from CTD PMID:10698006
- REN (renin): EXP from CTD PMID:8723173
- SERPINA1 (serpin family A member 1): EXP from CTD PMID:28885000
- SHMT1 (serine hydroxymethyltransferase 1): EXP from CTD PMID:21064136
- SLC19A1 (solute carrier family 19 member 1): EXP from CTD PMID:21064136
- SLC22A7 (solute carrier family 22 member 7): IAGP PMID:28347776
- SLC34A2 (solute carrier family 34 member 2): EXP from CTD PMID:15805072
- SLCO1B1 (solute carrier organic anion transporter family member 1B1): EXP from CTD PMID:21387541
- SLCO2A1 (solute carrier organic anion transporter family member 2A1): EXP from CTD PMID:15805072
- SOD1 (superoxide dismutase 1): EXP from CTD PMID:28885000
- SPP1 (secreted phosphoprotein 1): EXP from CTD PMID:15805072
- TCN2 (transcobalamin 2): EXP from CTD PMID:15753437
- TF (transferrin): EXP from CTD PMID:28885000
- THBD (thrombomodulin): EXP from CTD PMID:27474498
- TLR1 (toll like receptor 1): EXP from CTD PMID:18466103
- TLR2 (toll like receptor 2): EXP from CTD PMID:18466103
- TNF (tumor necrosis factor): EXP from CTD PMID:31557154
- TOP1 (DNA topoisomerase I): EXP from CTD PMID:19931604
- TP53 (tumor protein p53): ISO from CTD PMID:9369336
- TTR (transthyretin): EXP from CTD PMID:28885000
- TXN (thioredoxin): ISO from CTD PMID:11462148
- TYMS (thymidylate synthetase): EXP from CTD PMID:19648163; IAGP PMID:28347776
- UGT1A1 (UDP glucuronosyltransferase family 1 member A1): EXP from CTD PMID:19931604
- UMPS (uridine monophosphate synthetase): IAGP PMID:28347776
- VEGFA (vascular endothelial growth factor A): EXP from CTD PMID:31068094
- VKORC1 (vitamin K epoxide reductase complex subunit 1): EXP from CTD PMID:26445138
